# Leukemia myeloid chronic

Organism: Homo sapiens
Source: miEAA, MNDR precursor

microRNAs (19):
- hsa-mir-615
- hsa-mir-451b
- hsa-mir-328
- hsa-mir-196b
- hsa-mir-212
- hsa-mir-150
- hsa-mir-451a
- hsa-mir-369
- hsa-mir-222
- hsa-mir-155
- hsa-mir-20a
- hsa-mir-410
- hsa-mir-15a
- hsa-mir-19a
- hsa-mir-663a
- hsa-mir-370
- hsa-mir-144
- hsa-mir-221
- hsa-mir-17
